# pentose-phosphate shunt

Organism: Drosophila melanogaster
Source: Gene Ontology annotations
Aspect: biological process
Evidence codes: IEA electronic annotation

The metabolic process in which glucose-6-phosphate is oxidized to form carbon dioxide (CO2) and ribulose 5-phosphate, coupled to reduction of NADP+ to NADPH; ribulose 5-P then enters a series of reactions that can yield biosynthetic precursors (ribose-5-phosphate and erythrose-4-phosphate) and glycolytic intermediates (fructose-6-phosphate and glyceraldehyde-3-phosphate).

Genes annotated directly: involved in, IEA (7):
Rpi, Taldo, Rpe, Pgls, Zw, Pgd, CG7140

Further genes annotated to more specific terms (2):
CG5103, CG8036

Identifier: GO:0006098
Synonyms: hexose monophosphate pathway; pentose phosphate pathway; pentose phosphate shunt; pentose-phosphate pathway
Parent terms: is a NADPH regeneration; is a glucose 6-phosphate metabolic process
Child terms with annotated genes: pentose-phosphate shunt, oxidative branch (3); pentose-phosphate shunt, non-oxidative branch (5)
